Organism: Mus musculus
Source: RegNetwork

Targets (10):
- Egr1 (early growth response 1)
- Nr5a1 (nuclear receptor subfamily 5, group A, member 1)
- Pecr (peroxisomal trans-2-enoyl-CoA reductase)
- Pin1 (peptidyl-prolyl cis/trans isomerase, NIMA-interacting 1)
- Pomc (pro-opiomelanocortin-alpha)
- Sf1 (splicing factor 1)
- Tbx19 (T-box 19)
- Tbx4 (T-box 4)
- Tcf3 (transcription factor 3)
- Trp53 (transformation related protein 53)

Regulator: Pitx1 (paired-like homeodomain transcription factor 1)
